protein kinase A binding
Drosophila melanogaster, Gene Ontology annotations

Binding to a protein kinase A.

Identifier: GO:0051018
Synonyms: PKA binding
Parent terms: is a protein binding
Child terms with annotated genes: protein kinase A catalytic subunit binding (2); protein kinase A regulatory subunit binding (5)
Aspect: molecular function
Evidence codes: IBA biological aspect of ancestor; IDA direct assay; IEA electronic annotation

Genes annotated directly (4):
- CG11523 (uncharacterized protein): enables, IBA
- CG14505 (uncharacterized protein): enables, IBA
- pkaap (pkaap): enables, IEA
- rg (rugose): enables, IDA PMID:9334242

Further genes annotated to more specific terms (7):
CG8252 Pka-R1 SCAR gukh Akap200 Pka-C2 Pka-R2
